Gene list: Myeloid Dendritic Cell Intestine Human
Species: Homo sapiens
Database: Enrichr library CellMarker 2024
Set type: marker genes of a cell type
Resource: http://bio-bigdata.hrbmu.edu.cn/CellMarker/

Genes (10):
- CD207 (CD207 molecule)
- CD209 (CD209 molecule)
- CD4 (CD4 molecule)
- CD40 (CD40 molecule)
- CD80 (CD80 molecule)
- CD83 (CD83 molecule)
- CD86 (CD86 molecule)
- LY75 (lymphocyte antigen 75)
- NELL1 (neural EGFL like 1)
- PDCD1LG2 (programmed cell death 1 ligand 2)
